GOMF_DEACETYLASE_ACTIVITY
Mus musculus, MSigDB 2026.2.Mm, GO molecular function

deacetylase activity

Exact source: GO:0019213

Members (50):
Ces2e Ndst2 Macrod2 Hdac7 Ces1c Sirt3 Ces2a Mta2 Hdac2 Adprs Ces2f Mier2 Hdac1 Ces1f Hdac3 Ndst4 Ces2b Oard1 Ces1g Ces1h Ces2h Ndst3 Ces2c Ces1b Hdac11
Sirt2 Ndst1 Ces1e Sirt1 Ces1a Sirt7 Hdac5 Hdac9 Hdac6 Hdac8 Macrod1 Ces2g Atxn3 Hdac10 Sirt6 Hdac4 Mier1 Ces1d Pigl Suds3 Sirt4 Sirt5 Aadac Ydjc Amdhd2
